microRNA set: GO0022843 voltage gated cation channel activity
Species: Rattus norvegicus
Database: miEAA, miRWalk GO mature

microRNAs (1):
rno-miR-132-3p
